Organism: Macaca mulatta
Source: Gene Ontology annotations
Aspect: cellular component
Evidence codes: IEA electronic annotation; ISS sequence or structural similarity

Genes annotated directly (5):
- RIPK1 (receptor interacting serine/threonine kinase 1): part of, IEA; ISS
- CASP10 (caspase 10): part of, IEA
- CFLAR (CASP8 and FADD like apoptosis regulator): part of, IEA
- FADD (Fas associated via death domain): part of, IEA; ISS
- CASP8 (caspase 8): part of, IEA

GO term: ripoptosome
A protein complex whose core components are the receptor-interacting serine/threonine-protein kinases RIPK1 and RIPK3 (also called RIP1 and RIP3). Formation of the ripoptosome can induce an extrinsic apoptotic signaling pathway or a necroptotic signaling pathway. The composition of this protein complex may depend on several factors including nature of the signal, cell type and more.
Identifier: GO:0097342
Parent terms: is a catalytic complex; part of cytosol
